Organism: Homo sapiens
Source: Harmonizome dataset HMDB Metabolites of Enzymes
Set type: metabolite
Association: protein-metabolite associations by manual literature curation
Measurement: association by literature curation

Genes (26):
PNPLA3, CEL, MOGAT2, MTTP, APOC2, PNLIPRP1, LIPE, MOGAT3, PNPLA4, PNLIPRP2, MOGAT1, LIPF, PNPLA2, MGLL, LIPC, PNLIP, LIPG, PLIN4, PNLIPRP3, CES1, P4HB, DGAT1, LPL, GPAT3, PLB1,
DGAT2

Gene list: TG(22:6(4Z,7Z,10Z,13Z,16Z,19Z)/16:1(9Z)/22:6(4Z,7Z,10Z,13Z,16Z,19Z))[iso3]
Link: http://www.hmdb.ca/metabolites/HMDB10555
